Central amygdalar nucleus, medial part
Mus musculus, Enrichr library Allen Brain Atlas

Set type: genes expressed above or below the brain average in a brain structure
Resource: http://www.brain-map.org/

Up-regulated or higher (301):
Abl1, Acy1, Adcy5, Adgrf4, Adora2a, Alk, Ankmy2, Hap1, Apln, Araf, Arhgap19, Armc9, Bnc1, Atxn1, Aup1, Aurkc, Blcap, Bpifb3, Brip1, Bst1, C10ORF90, C11ORF96, C14ORF93, C15ORF39, C2cd2l,
C3ORF14, C5ORF42, C5ORF52, Camk2d, Caskin1, Casz1, Cd209a, Cd44, Cdh4, Cdkn2c, Cdo1, Cfap65, Chl1, Clu, Col25a1, Col6a1, Cpa3, Cpne5, Cpne7, Cpsf3, Crabp1, Creb5, Crhr2, Crtc2, DEFB116,
Dhx30, Dhx34, Dkc1, Dkk2, Dlx6, Doc2b, Dock10, Drd1, Drd2, Dynlt5, Ebf4, Ecel1, Eef1b2, Eif2b2, Elfn1, Emx1, Ephx2, Eps8l1, Erlin1, Esr1, Esyt3, Etfa, F13a1, F2rl1, F5,
Fam110c, Fbxo10, Fcer2a, Fermt1, Fhl1, Flot1, Foxn2, Frmd8, Fubp1, Fyco1, Gabrb1, Gabrg1, Gad1, Gad2, Galr1, Gas2l3, Gata3, Gbx1, Gcm2, Gdf1, Gdf6, Gjd4, Gnai2, Gpc3, Gpr101,
Gpr17, Gpr83, Gpr88, Gps2, Gstz1, Ngb, Hdhd5, Hes5, Hoxb8, Htr1b, Ilf2, Ilkap, Ing4, Ino80, Insyn2a, Ints3, Irak4, Junb, Kazn, Kcnh6, Elk3, Kdm4b, KIAA2022, Kif23, Klk9,
Kprp, Lag3, Lamb3, Lbr, Lcmt1, Lhx6, Lilra5, Lmo7, Lrtm1, Ltv1, Lypd1, Lzic, Magel2, Mboat7, Mbtd1, Mcoln2, Mdp1, Meaf6, Mef2a, Megf10, Megf6, Mertk, Mest, MGC50722, Mnx1,
Mob3a, Mphosph6, Mpzl1, Mrgprx2, Mrpl1, Mrps5, Mybph, Myh11, Necab1, Necab2, Ngfr, Nme4, Npat, Npc2, Npepl1, Npy2r, Nrsn2, Nsg1, Nt5e, Ntrk1, Nts, Nxph2, Olfml1, Opn1sw, Oprd1,
OR7C2, Otof, Otop3, Ovgp1, P2rx7, P2ry12, Pabpn1l, Pak3, Pax6, Pbx3, Pde10a, Pde1c, Pdgfra, Pdyn, Penk, Pex5, Pgbd1, Pgrmc1, Pigm, Plcxd3, Pnck, Pnmt, Pnoc, Ppp1r9a, Prkacb,
Prph, Psme1, Psph, Ptpdc1, Rai2, Rbm6, Rbsn, Rcn1, Rdh5, Rgl1, Rgs17, Rgs2, Rgs9, Rhbdd2, Rpl21, Rps19, Rps6ka2, Rrs1, Rsph4a, Rxfp2, Sbds, Scn5a, Seh1l, Sema3f, Sesn3,
Sgsm1, Sh2d5, Six3, Slc15a1, Slc22a14, Slc23a1, Slc25a26, Slc31a2, Slc32a1, Slc35d3, Slc52a2, Slc5a3, Slc9a1, Slk, Smagp, Smarcd3, Snrnp27, Sorbs2, Spata6, Spc24, Spg21, Ssbp2, Ssr3, Stac2, Stim1,
Stk26, Sulf1, Svopl, Taar6, Tac2, Tacr1, Tacr2, Tacr3, Tas2r146-ps1, Tceal9, Tecta, Tekt4, Tgm6, Thbs3, Tmem11, Tmem120b, Tmem237, Tmem39b, Tmem9, Tomm6, Tomm70a, Trappc2l, Trim35, Trim42, Tro,
Tsr2, Twf2, Twist1, Txndc5, Ucn, Ulbp1, Unc13d, Upk1b, Usp22, Vldlr, Vps54, Wdr6, Wfs1, Xpo7, Xpr1, Ywhab, Zcchc12, Zdbf2, Zfp473, Zfp667, Zfp92, Zmym3, ZNF483, ZNF606, ZNF613,
ZNF726

Down-regulated or lower (300):
Abt1, Acer1, Ccr10, Agtrap, Alkbh3, Dao, Apcs, Aqp9, Arsj, Atrx, Barx2, Bicd1, Bmpr1b, Bpifb1, Brf2, Bsnd, C15ORF27, C17ORF53, C17ORF74, C1ORF174, C1ORF52, C1ORF74, C2ORF42, C2ORF44, C2ORF88,
C7ORF62, Ca5a, Cabp4, Casp9, Ccdc18, Ccdc28b, Ccl17, CCL3L3, Ccne2, Ccnl1, Cd300ld, Cd300lg, Cdc25b, Cdc26, Cdca4, Cdk5, Cebpg, Cept1, Cetn3, Chaf1b, Chfr, Chtf18, Cisd2, Clcn7, Cnih2,
Cntn6, Coq3, Cpne1, Crbn, Crlf2, Cst8, Ctdsp1, Cxcr2, CXORF23, Cyb561d2, Cyb5d1, CYP4F2, D2hgdh, Dcdc5, Dcun1d4, Dcx, Det1, Dis3, Dlgap5, Dmbx1, Dtwd2, Ebf2, Eddm3b, Edem1, Edem2,
Elmod2, Eml3, En2, Ephb3, Epo, Epyc, Erc1, Etfb, Fam53c, Fam78b, Fam81b, Fam8a1, Fancc, Fastkd2, Fastkd5, Fcrla, Fgf23, Fmnl3, Folr2, Foxn4, Fpgs, Fyttd1, Gba1, Gimap4, Gpsm1,
Gstm2, Gys1, Hao1, Hat1, Hck, Hecw1, Hepacam2, Hormad1, Hoxb6, Hsd11b2, Hyls1, Ibsp, Igbp1, Il15ra, Impdh1, Ints12, Irx4, Itgad, Kat5, Kcne3, Kcnj8, Kcnmb1, Kctd21, Klf15, Klhl9,
Krt81, Lamtor3, Lats1, Lctl, Lmna, Lmod2, LOC100507656, LOC101929469, LOC390937, Lpcat1, Lrr1, Lrrc10, Lrrc47, Lrrc63, Lrrc8c, Lsm5, Lyrm1, Mab21l2, Map3k8, Mast4, Mettl5, Mga, Mier1, Mier3, Mkrn2,
Mmp7, Mrgprg, Mrpl18, Mrps27, Ms4a7, Myh13, Myo10, Nanos3, Ncf4, Nkd1, Nme5, Myc, Nr1d1, Nrbp1, Nrg4, Nrn1, Nubp2, Nus1, Ociad1, Onecut1, Or2b11, Oxa1l, Pacsin3, Pak4, Patz1,
Pcbd2, Pcdha2, Pcdhac1, Pcdhgb1, Pcgf3, Peli2, Phf5a, Pigc, Pik3ap1, Pilra, Pkd2l1, Plg, Pm20d2, Polr3k, Pom121l2, Pou2f3, Ppef1, Ppih, Prdm15, Prmt7, Prodh2, Prop1, Prr9, Prune2, Pskh1,
Psmb2, Psmg3, Ptpn22, Ptx4, Rab39b, Rabgap1, Rad1, Rbm27, Rbpj, Rd3, REG1A, Rhoj, Riok1, Rnf115, Rnf144a, Rprd1b, Rtn4ip1, Rttn, Ruvbl2, Sall4, Scand1, Sec24b, Septin2, Sfn, Sfrp2,
SIAH1, Slain2, Slc12a7, Slc20a2, Slc2a2, Slc38a4, Slc38a5, Slc5a1, Slc61a1, Slc7a6os, Slc7a7, Smarcd2, Smc6, Snrnp35, Sowahb, Spef1, Spry4, Srd5a3, Srprb, Ssbp1, Stk11ip, Stmn4, SULT1C3, Suox, Susd3,
TAS2R7, Tektl1, Tespa1, Thap1, Thrsp, Tmem169, Tmem231, Tmem238, TNFRSF10A, Tnni3, Tonsl, Tpcn2, TPD52L3, Traf5, Trim56, Trmt11, Tsga10, Ttf2, Ttn, Tubgcp4, Tubgcp6, Uap1l1, Ubash3a, Ube3c, UGT2B28,
Upf2, Urod, Utp3, Vars1, Veph1, Vhl, Wdr25, Wfikkn1, Wnt8b, Xrra1, Ythdf2, Zbtb25, Zbtb40, Zc3h12c, Zfand2a, Zfp1, Zfp143, Zfp30, Zfp407, Zfp661, Zfp879, ZNF251, ZNF266, ZNF519, ZNF790
